Gene set: HP_SANDAL_GAP
Species: Homo sapiens
Database: MSigDB 2026.2.Hs, Human Phenotype Ontology
Description: Sandal gap. A widely spaced gap between the first toe (the great toe) and the second toe. [https://orcid.org/0000-0002-0736-9199, PMID:19125433]
Exact source: HP:0001852

Members (113):
- YY1 (YY1 transcription factor)
- BCOR (BCL6 corepressor)
- TRIO (trio Rho guanine nucleotide exchange factor)
- TBX4 (T-box transcription factor 4)
- CILK1 (ciliogenesis associated kinase 1)
- CEP295 (centrosomal protein 295)
- ADNP (activity dependent neuroprotector homeobox)
- SVIL (supervillin)
- CANT1 (calcium activated nucleotidase 1)
- SLC32A1 (solute carrier family 32 member 1)
- NSD1 (nuclear receptor binding SET domain protein 1)
- CHST11 (carbohydrate sulfotransferase 11)
- FLNB (filamin B)
- CHST3 (carbohydrate sulfotransferase 3)
- ATR (ATR checkpoint kinase)
- DDX59 (DEAD-box helicase 59)
- FLNA (filamin A)
- RHOA (ras homolog family member A)
- PLK4 (polo like kinase 4)
- TRAF7 (TNF receptor associated factor 7)
- CREBBP (CREB binding lysine acetyltransferase)
- TRAIP (TRAF interacting protein)
- NUP85 (nucleoporin 85)
- CRKL (CRK like proto-oncogene, adaptor protein)
- FBXO11 (F-box protein 11)
- RBBP8 (RB binding protein 8, endonuclease)
- TCF20 (transcription factor 20)
- IFT43 (intraflagellar transport 43)
- COL1A2 (collagen type I alpha 2 chain)
- PRKG2 (protein kinase cGMP-dependent 2)
- ABL1 (ABL proto-oncogene 1, non-receptor tyrosine kinase)
- SLC26A2 (solute carrier family 26 member 2)
- WBP4 (WW domain binding protein 4)
- DNA2 (DNA replication helicase/nuclease 2)
- SALL4 (spalt like transcription factor 4)
- RAI1 (retinoic acid induced 1)
- COX7B (cytochrome c oxidase subunit 7B)
- NBAS (NBAS subunit of NRZ tethering complex)
- SUZ12 (SUZ12 polycomb repressive complex 2 subunit)
- CPAP (centrosome assembly and centriole elongation protein)
- ARID1A (AT-rich interaction domain 1A)
- SMOC1 (SPARC related modular calcium binding 1)
- GALNT2 (polypeptide N-acetylgalactosaminyltransferase 2)
- COL11A2 (collagen type XI alpha 2 chain)
- DSP (desmoplakin)
- MBD5 (methyl-CpG binding domain protein 5)
- HERC2 (HECT and RLD domain containing E3 ubiquitin protein ligase 2)
- LTBP4 (latent transforming growth factor beta binding protein 4)
- CENPE (centromere protein E)
- MTX2 (metaxin 2)
- IGF1R (insulin like growth factor 1 receptor)
- MAPK1 (mitogen-activated protein kinase 1)
- KDM6B (lysine demethylase 6B)
- UGGT1 (UDP-glucose glycoprotein glucosyltransferase 1)
- ESCO2 (establishment of sister chromatid cohesion N-acetyltransferase 2)
- EP300 (EP300 lysine acetyltransferase)
- ATRIP (ATR interacting protein)
- KDM2B (lysine demethylase 2B)
- TRIP12 (thyroid hormone receptor interactor 12)
- EZH2 (enhancer of zeste 2 polycomb repressive complex 2 subunit)
- KAT6A (lysine acetyltransferase 6A)
- TBC1D32 (TBC1 domain family member 32)
- ELFN1 (extracellular leucine rich repeat and fibronectin type III domain containing 1)
- ARID1B (AT-rich interaction domain 1B)
- H4C9 (H4 clustered histone 9)
- CEP63 (centrosomal protein 63)
- PCNT (pericentrin)
- ROR2 (ROR family WNT receptor 2)
- DMRT2 (doublesex and mab-3 related transcription factor 2)
- HEATR3 (HEAT repeat containing 3)
- CTCF (CCCTC-binding factor)
- MED16 (mediator complex subunit 16)
- SMARCA2 (SWI/SNF related BAF chromatin remodeling complex subunit ATPase 2)
- NIN (ninein)
- SATB1 (SATB homeobox 1)
- NAA10 (N-alpha-acetyltransferase 10, NatA catalytic subunit)
- MEIS2 (Meis homeobox 2)
- SETBP1 (SET binding protein 1)
- DCPS (decapping enzyme, scavenger)
- PPFIA3 (PPFI scaffold protein A3)
- IFT52 (intraflagellar transport 52)
- B3GAT3 (beta-1,3-glucuronyltransferase 3)
- XPO1 (exportin 1)
- ALG12 (ALG12 alpha-1,6-mannosyltransferase)
- JKAMP (JNK1/MAPK8 associated membrane protein)
- TNNT3 (troponin T3, fast skeletal type)
- BMP2 (bone morphogenetic protein 2)
- GMNN (geminin DNA replication inhibitor)
- SETD5 (SET domain containing 5)
- NXN (nucleoredoxin)
- EBF3 (EBF transcription factor 3)
- NSMCE2 (NSE2 SUMO ligase component of SMC5/6 complex)
- SMARCE1 (SWI/SNF related BAF chromatin remodeling complex subunit E1)
- MAN2C1 (mannosidase alpha class 2C member 1)
- RFX7 (regulatory factor X7)
- AEBP1 (AE binding protein 1)
- NBN (nibrin)
- RNU5B-1 (RNA, U5B small nuclear 1)
- CUL4B (cullin 4B)
- PIEZO2 (piezo type mechanosensitive ion channel component 2)
- VPS13B (vacuolar protein sorting 13 homolog B)
- BCL11A (BCL11 transcription factor A)
- BPTF (bromodomain PHD finger transcription factor)
- EFNB1 (ephrin B1)
- BCR (BCR activator of RhoGEF and GTPase)
- IFT57 (intraflagellar transport 57)
- ARID2 (AT-rich interaction domain 2)
- CEP152 (centrosomal protein 152)
- FBXW11 (F-box and WD repeat domain containing 11)
- REL (REL proto-oncogene, NF-kB subunit)
- DPM1 (dolichyl-phosphate mannosyltransferase subunit 1, catalytic)
- SMARCD2 (SWI/SNF related BAF chromatin remodeling complex subunit D2)
- PIK3CA (phosphatidylinositol-4,5-bisphosphate 3-kinase catalytic subunit alpha)
